GO0045861 negative regulation of proteolysis
Mus musculus, miEAA, miRWalk GO mature

microRNAs (16):
mmu-miR-124-3p, mmu-miR-149-5p, mmu-miR-15a-5p, mmu-miR-181a-5p, mmu-miR-181b-5p, mmu-miR-206-3p, mmu-miR-297a-5p, mmu-mir-29a, mmu-miR-30e-5p, mmu-miR-324-3p, mmu-miR-340-5p, mmu-miR-362-5p, mmu-miR-425-5p, mmu-miR-758-3p, mmu-miR-7b-5p, mmu-miR-9-5p
